Organism: Homo sapiens
Source: miEAA, miRTarBase mature

microRNAs (9):
- hsa-miR-124-3p
- hsa-miR-129-5p
- hsa-miR-144-5p
- hsa-miR-34c-5p
- hsa-miR-3680-3p
- hsa-miR-450b-5p
- hsa-miR-507
- hsa-miR-557
- hsa-miR-599

microRNA set: GABBR2
